KLF4-19796622 (part 1 of 2)
Mus musculus, Enrichr library ESCAPE

Study: PMID:19796622
Set type: gene sets from embryonic stem cell studies: binding targets, perturbation responses, interactions and screen hits
Resource: http://www.maayanlab.net/ESCAPE/

Up-regulated or higher (2990):
1110002O04Rik 1110008E08Rik 1110032F04Rik 1110036E04Rik 1500009L16Rik 1500015L24Rik 1600012H06Rik 1700001F09Rik 1700001K19Rik 1700003E24Rik 1700003I16Rik 1700006J14Rik 1700008P02Rik 1700013G24Rik 1700013H16Rik 1700016D02Rik 1700016D18Rik 1700016P03Rik 1700018B24Rik 1700024F20Rik 1700024J04Rik 1700025G04Rik 1700029M20Rik 1700030M09Rik 1700034K08Rik
1700045I19RIK 1700046C09Rik 1700052I22Rik 1700057H21Rik 1700060C20Rik 1700072H12Rik 1700084P21Rik 1700097N02Rik 1700100L14Rik 1700108F19Rik 1700122O11Rik 1810012K08Rik 1810012K16Rik 1810034E14Rik 1810053B23Rik 1810059C17Rik 1810059H22Rik 1810062G17Rik 1810063I02Rik 2010013B24Rik 2200002D01Rik 2200002J24Rik 2210417A02Rik 2310003L06Rik 2310030G06Rik
2310065F04Rik 2310069B03Rik 2410004I01Rik 2510009E07Rik 2610035D17Rik 2700054A10Rik 2810001G20Rik 2810038L03Rik 2900026A02Rik 3100003L05Rik 3300002A11Rik 3830403N18Rik 4632427I20Rik 4732465J04Rik 4833419G08Rik 4833445I07Rik 4921516A02Rik 4930402D18Rik 4930405J17Rik 4930421P07Rik 4930430J02Rik 4930432E11Rik 4930447J18Rik 4930448N21Rik 4930455B14Rik
4930465M20Rik 4930486L24Rik 4930515G13Rik 4930523C07Rik 4930544G11Rik 4930556I23Rik 4930556M19Rik 4930578G10Rik 4930579C12Rik 4930579K19Rik 4930579K21 4930579M01Rik 4930588G17Rik 4931406H21Rik 4931420L22Rik 4933408N05Rik 4933414I15Rik 4933428G20Rik 4933432G23Rik 5031438A03Rik 5033426E14Rik 5033430I15Rik 5430401F13Rik 5430431A17Rik 5730414N17Rik
5730416F02Rik 5730419F03Rik 5830407P18Rik 5830444B04Rik 6030407O03Rik 6030442E23Rik 6330444E15Rik 6430553K19Rik 6720467L15RIK 6720468P15Rik 8030474K03Rik 8430423G03Rik 8430430B14Rik 9030619P08Rik 9030625G05Rik 9130230L23Rik 9330132A10Rik 9330159F19Rik 9430029E18Rik 9430085M18Rik 9430096G21Rik 9530059O14Rik 9530068E07Rik 9630013K17Rik 9630017O17
9930038B18Rik a A030005L19Rik A130004G07RIK A130038J17Rik A1bg A230006K03Rik A230055J12RIK A230072E10Rik A330087D11Rik A430010J10Rik A530040E14Rik A630001G21Rik A630001O12Rik A630081D01Rik A730018C14Rik A730041O05Rik A730045E13Rik A730075L09Rik A730098A19Rik A830005F24Rik A830008E24Rik A830010M09Rik A830058I18Rik A830073O21Rik
A930018O16Rik AA414992 Aard Abca1 Abca5 Abca7 Abcb1a Abcb1b Abcb5 Abcc3 Dcc Abcc8 Abcd1 Abcg4 Abcg5 Abhd5 Abhd6 Abi3 Abi3bp Ablim1 Ablim2 Abr Abtb2 Acaa2 Acadm
Acbd4 Acer1 Ackr3 Ackr5 Acox2 Acp3 Acp5 Acp7 Acsbg1 Acss3 Actg-ps1 Actl7b Acvrl1 Ada Adam11 Adam15 Adam25 Adam29 Adam32 Adamts17 Adamts2 Adamts8 Adamtsl4 Adamtsl5 Adcy2
Adcy4 Adgra2 Adgrb1 Adgrd1 Adgre5 Adgrg1 Adgrl3 Adi1 Adm Adora1 Adra2b Adrb1 Adrb2 Adss1 AF067061 AF067063 Afap1 Afap1l1 Afap1l2 Afmid Afp Aga Agpat2 Agt Ahnak
Ahnak2 Ahsg AI317395 AI427809 AI464131 AI593442 AI854517 AI854703 Aifm2 Ak3 Ak5 Akr1c14 Akr1e1 Akt2 Aldh1a3 Aldh1l1 Aldh3a1 Aldoart2 Alg9 Alox12b Alox8 Aloxe3 Alppl2 Alyreffm14 Amigo1
Amigo2 Amigo3 Amotl2 Amph Ang Ang2 Ang4 Angpt1 Ang3 Ankk1 Ankrd22 Ankrd33b Ankrd35 Ankrd37 Ankrd42 Ankrd44 Ankrd66 Ano1 Ano2 Anp32-ps Antxr1 Anxa10 Anxa2 Anxa3 Anxa7
Anxa9 Aox1 Aox3 Ap2a2 Apcdd1 Apob Apoc2 Apoc4 Apol7b Apol7e Aqp3 Aqp5 Aqp7 Aqp8 Aqp9 Arap1 Arap2 Por Arg2 Arhgap20 Arhgap27 Arhgap27os2 Arhgap45 Arhgef1 Arhgef10l
Arhgef15 Arhgef17 Arhgef19 Arhgef26 Arhgef38 Arhgef4 Arhgef5 Arid3a Arid4a Arih2 Arl4d Arl6ip6 Armc2 Armc3 Arpin Arrb1 Arsb Asap2 Asb17os Asgr2 Asic2 Aspa Aspg Asprv1 Ass1
Asz1 Atad2b Ate1 Atf3 Atg2a Atg4c Atn1 Atp11b Atp1a1 Atp1a2 Atp1a3 Atp1b1 Atp2a3 Atp2b2 Atp2c2 Atp5f1d Atp5pb Atp6v0a4 Atp6v1c2 Atpsckmt Atxn7l3 AU015228 AU015836 AU018829 AU021092
AU040320 Aup1 AV226208 Aven Avil AW011956 AY358078 AY761184 B020011L13Rik B230369F24Rik B3galnt1 B3gnt3 B3gnt8 B4galnt1 B930082K07Rik B930095G15Rik Baalc Baat Baiap2 Barx1 Basp1 Batf2 BC006965 BC016201 BC016579
BC020535 BC024137 BC030867 BC034902 BC037032 BC037703 BC037704 BC046404 BC048679 BC049265 BC049715 BC051142 BC052040 BC055111 BC058420 BC061212 BC068157 BC080695 Bcan Bcas3 Bche Bcl6 Bcorl1 Bdkrb2 Becn2
Bex1 Bex6 Bglap3 Bgn Bhlha9 Bhlhe22 Bhmt Bhmt2 Bicc1 Blvra Bmp1 Bmp4 Bmp7 Bmp8a Boc Brca2 Btf3-ps5 Btg1c Btn1a1 Btn2a2 Btnl1 Btnl9 Bud13 C030013E06Rik C030014I23Rik
C030018P15Rik C030027H14Rik C130021I20Rik C130023O10Rik C130074G19Rik C130081A10Rik C1ql1 C1ql2 C1ql3 C1qtnf1 C1qtnf2 C1qtnf5 C1qtnf6 C1qtnf9 C1ra C1rl C1s1 C230031I18RIK C230066G23Rik C230096K16Rik C2cd4b C2cd4c C4a C4b C630004L07Rik
C77905 C78692 C81436 C86695 C87129 C87679 C8a Cab39 Cabs1 Cacna1s Cacna2d2 Cacna2d3 Cacnb1 Cacng8 Cadm4 Calb2 Calcb Calcoco2 Calhm5 Calhm6 Calm3 Calml3 Calr4 Camk2a Camk2d
Camk2n1 Camk4 Cand1 Capg Capn1 Capn10 Capn2 Capn5 Capns1 Cpb2 Cpb1 Card10 Card11 Caskin1 Caskin2 Castor1 Catsperz Cavin1 Cavin3 Cbfa2t3 Cbx4 Cbx8 Ccdc150 Ccdc169 Ccdc177 Ccdc179
Ccdc180 Ccdc33 Ccdc43 Ccdc6 Ccdc61 Ccdc68 Ccdc88a Ccdc88b Ccer1 Ccl19 Ccn1 Ccna1 Ccnd3 Ccnjl Ccser1 Cd163 Cd1d1 Cd1d2 Cd200r2 Cd22 Cd248 Cd300lf Cd302 Cd37 Cd3e
Cd52 Cd53 Cd55 Cd55b Cd63 Cd79b Cd80 Cd81 Cd83 Cd8a Cd9 Cdc20 Cdc26 Cdc42ep2 Cdh19 Cdipt Cdk18 Cdk5r2 Cdkn1a Cdkn1c Cdr2l Cdrt4 Cdx1 Cdx2 Ceacam1
Ceacam10 Ceacam19 Ceacam5 Cebpa Cebpb Cebpzos Celf3 Celf5 Cep350 Cep57l1 Cers4 Cetn4 Cfap100 Cfap206 Cfap263 Cfap410 Cfap43 Cfap45 Cfap46 Cfap57 Cfap65 Cfap90 Cfap91 Cfap96 Cfi
Cfp Cgas Chadl Chct1 Chd5 Chgb Chi3l1 Chl1 Chmp4c Chmp5 Chp2 Chpf Chrdl2 Chrm3 Chrna1 Chrng Chst1 Chst13 Chst2 Chst8 Chsy3 Ciao3 Cilp Cimap1d Cisd3
Cited1 Ckb Cklf Ckmt1 Ckmt2 Clca1 CLCA4 Clcn2 Cldn15 Cldn20 Cldn23 Clec10a Clec11a Clec2l Clec4a1 Clic1 Clic3 Clic4 Clip2 Cltb Clu Cmbl Cmip Cmpk2 Cmtm1
Cmtm3 Cmtm7 Cnga3 Cnksr2 Cnot12 Cntnap2 Cntnap3 Col11a2 Col13a1 Col26a1 Col4a1 Col5a1 Col5a2 Col5a3 Col7a1 Col9a2 Colgalt1 Comp Coq10b Cotl1 Cox17 Cox6b2 Cox8c Coxfa4l2 Coxfa4l3
Cpeb2 Cpeb3 Cplx1 Cpm Cpne8 Cpxm1 Cpxm2 Cpz Crabp1 Cracdl Creb3 Creb3l3 Crhbp Crhr2 Crim1 Crip2 Crlf1 Crtac1 Crtap Cryaa Cryab Cryge Crygf Crygn Crym
Cryz Csf3r Csmd2 Cspg4 Cspg5 Csrnp2 Csrp1 Csrp3 Cst11 Cst13 Cst7 Cst9 Cstb Cstdc1 Ct55 Ctdsp2 Ctf2 Ctif Ctla2b Ctnna1 Ctnnd2 Ctsb Ctsd Ctsh Ctsk
Ctsm Cttnbp2 Cul5 Cux2 Cwh43 Cx3cl1 Cxcl10 Cxcl14 Cxcl3 Cxcl5 Cygb Cylc2 Cyp1a2 Cyp24a1 Cyp26a1 Cyp2a4 Cyp2a5 Cyp2c23 Cyp2c29 Cyp2d26 Cyp2f2 Cyp2s1 Cyp2u1 Cyp4f13 Cyp4f14
Cyp4f16 Cyp4f39 CYPT8 Cys1 Cyth3 D030029J20Rik D030041H20RIK D030068K23Rik D130076A03Rik D15Ertd509e D230046O15Rik D430001F17Rik D430041D05Rik D630024D03Rik D630036G22Rik D6Ertd160e D7Zem2 D830050J10Rik Dapk1 Dapk2 Dazl Dbn1 Dbx1 Dcaf12l1 Dcbld1
Dclk1 Dclk3 Dcn Dctn2 Ddah1 Ddah2 Ddhd1 Ddit4l Ddr2 Ddx19a Ddx54 Def6 Defa17 Defa29 Defa4 Defb13 Defb19 Defb25 Defb36 Dennd1c Dennd2b Dennd3 Des Dglucy Dhh
Dhrs2 Diaph3 Dio3 Dio3os Dipk1b Disc1 Disp1 Disp2 Disp3 Dixdc1 Dkk3 Dkkl1 Dleu2 Dlg5 Dlgap1 Dlgap2 Dlgap3 Dlgap4 Dlx1as Dlx3 Dlx4 Dmgdh Dmkn Dmrt2 Dmrt3
Dmrtc2 Dmtn Dnah17 Dnah2 Dnah2os Dnah7a Dnah8 Dnai7 Dnaja4 Dnajb13 Dnajb14 Dnajb3 Dnajb8 Dnajc21 Dnajc4 Dnpep Dock2 Dock8 Dock9 Dpf3 Dpysl2 Drp2 Dpysl3 Dpysl5 Drd5 Dsc2
Dscam Dsg1a Dsg2 Dst Dtd1 Dtd2 Dubr Duox1 Duox2 DUSP13 Dusp8 Duxf3 Dync1i1 Dynlt3 Dyrk4 E030011O05Rik E030013I19Rik E030047P09Rik E130006D01Rik E130018N17Rik E130201H02Rik E130202H07Rik E230001N04Rik E330010L02Rik E330016L19Rik
E330037M01Rik E430024C06RIK Ecel1 Echdc3 Ecm1 Ecscr Edn1 Ednra Eef1a1 Efcab5 Efhb Efhd2 Efna3 Efna4 Efna5 Efnb1 Efnb3 EG226955 EG328082 EG625445 EG628561 EG633089 EG665756 EG665871 EG666692
Egf Egfl8 Egfr Ehbp1 Ehbp1l1 Ehd1 Ehd3 Ehf Eif1a Eif1ad15 Eif2s2 Eif5a Elavl3 Elf5 Elfn1 Eln Elovl1 Elovl3 Elovl6 Elovl7 Elp4 Emilin2 Eml1 Eml2 Eml3
Emp1 Emp2 Emp3 En1 Endod1 Eng Entrep1 Entrep2 Nbl1 Epb41l1 Epha2 Ephb1 Ephb2 Ephb3 Ephx1 Ephx3 Epm2a Epop Eppk1 Epx Erbb2 Erbb3 Ercc4 Erg Erln Esd
Espn Esr1 Esx1 Esyt3 Etfb Ethe1 Etnk2 Etohi7 Etohi8 Ets2 Eva1a Eva1b Evi5l Evpl Evx1 Exoc3l2 Exoc3l4 Ext2 Eya2 Fads6 Fah Fam110d Fam131c Fam151b Fam161a
Fam170b Fam171a1 Fam181b Fam219a Fam219aos Fam229a Fam229b Fam234b Fam241a Fam246a Fam24b Fam25a Fam3b Fam81a Fam89a Fam89b Fancd2os Farp1 Fasl Fas Fbxl16 Fbxl21 Fbxo17 Fbxo2 Fbxo24
Fbxo27 Fbxo34 Fbxo4 Fcgr2b Fcgr3 Fcgrt Fdxr Fes Fetub Ffar2 Fga Fgd2 Fgf1 Fgf13 Fgf16 Fgf18 Fgf22 Fgf3 Fgfr4 Fhdc1 Fhip1a Fhl2 Fig4 Fkbp14 Fkbp5
Flnb Flnc Flrt1 Flrt2 Flrt3 Flt1 Flt3l Flt4 Flvcr2 Fndc1 Fndc3b Fndc9 Fosl1 Fosl2 Foxc1 Foxc2 Foxg1 Foxl2 Foxn4 Foxo6 Foxr1 Frat1 Frmd6 Frrs1 Fry
Fryl Fscn1 Fstl5 Fthl17e Fthl17f Ftl1 Furin Fut2b Fxyd4 Fxyd5 Fyn Fzd10 G0s2 G430049J08Rik G630064G18Rik G730013B05Rik Gaa Gabarapl2 Gabra1 Gabrg1 Gabrp Gadd45b Galnt1 Galnt10 Galnt14
Galnt16 Galnt2 Galnt7 Gas6 Gas7 Gast Gata1 Gata2 Gata3un Gata4 Gata5 Gatd3a Gbp8 Gch1 Gcnt3 Gdap1 Gdf10 Gdf15 Gdpd5 Gja4 Gjb4 Gjb5 Glis2 Glra1 Glrb
Glt28d2 Gltp Gm10109 Gm11545 GM1243 Gm13016 Gm13032 Gm13344 GM1387 Gm14137 GM1467 Gm15417 Gm16063 Gm1627 Gm16478 Gm16853 Gm16863 GM1713 GM257 Gm266 Gm3336 Gm38407 Gm4567 Gm4779 Gm4840
Gm4990 Gm5 Gm5084 Gm5126 Gm5134 Gm5142 Gm5190 Gm5301 Gm5475 Gm5576 Gm5590 Gm5619 Gm5860 Gm5891 Gm5907 Gm5989 Gm6117 Gm614 Gm6189 Gm6480 Gm6522 Gm6611 Gm6685 Gm6754 Gm7667
Gm7696 GM787 Gm7898 Gm7929 GM7963 GM799 Gm8016 Gm807 Gm8229 Gm839 Gm8437 Gm8613 Gm9124 Gm9132 Gm9372 GM9422 Gm9895 Gmfg Gmnn Gna11 Gna15 Gnai2 Gnaz Gng12 Gng13
Gng7 Gngt2 Golgb1 Golm1 Golt1a Gpat2 Gpat3 Gpha2 Gpr135 Gpr137b Gpr20 Gpr27 Gpr37l1 Gpr45 Gpr83 Gprc5a Gprc5c Gprin2 Gpx1 Gramd1a Gramd1b Grb14 Grb2 Grid1 Grid2
Grid2ip Grik4 Grik5 Grin1 Grin2d Grin3a Grip2 Grk3 Grn Gsap Gsg1 Gsn Gsta1 Gsta2 Gsta3 Gsto1 Gsx1 Gtf2a1 Gtf2a1l Guca1a Gulo Gusb Gypc Gys1 H13
H1f0 H1f2 H2-D1 H2-Eb1 H2-Q10 H2-Q6 H2-T23 H2ac19 H2bc12 H2bc14 H2bc15 H2bc3 H2bc8 H2bw2 H3c13 H60a H6pd Hacd4 Haghl Hal Hand1 Harbi1 Hbb-bh1 Hbegf Hc
Hck Hcn2 Hdgfl3 Hebp1 Hdc Hecw2 Helz Hepacam Hes1 Hexim1 Hhat Hhex Hic1 Hid1 Higd2a Hip1 Hk1 Hk1os Hkdc1 Hmcn2 Hmg20b Hmga2 Hmga2-ps1 Hmgcs1 Hmgn3
Hmx1 Hmx3 Hormad2 Hoxaas3 Hoxc11 Hoxc12 Hoxc13 Hoxc9 Hps6 Hr Hrc Hrct1 Hrh3 Hrk Hs3st3a1 Hsh2d Hspa12a Hspa12b Hspa1a Hspa1b Hspa8 Hspb1 Hspb2 Hspb3 Hspb7
Hspb8 Hspg2 Htr1d Htra1 Htra3 Huwe1 Hyal2 Hydin Icam2 Ict1os Id1 Id2 Idh1 Ido1 Ido2 Ifld5 Ifnb1 Ifng Ift70b Igf2os Igfbp6 Ighv3-5 Igk-V8 Igkv4-68 Igsf21
Igsf5 Ikbke Il10rb Il11 Il15ra Il17f Il1r2 Il20rb Il23a Il27ra Il2rb Il34 Il36b Il6ra Ildr2 Inafm1 Inafm2 Inhbb Inhca Inpp4b Inpp5a Ins2 Insl3 Insyn1 Iqcf5
Irak4 Irf2 Irf5 Irs2 Irx2 Isl2 Islr2 Ism1 Isx Itga11 Itga3 Itga5 Itga8 Itga9 Itgav Itgb3 Itgb4 Itgb7 Itln1 Itm2b Itpk1 Itpka Itpkb Itpr3 Itpripl2
Ivns1abp Jade2 Jak1 Jak2 Jak3 Jakmip1 Jam2 Jdp2 Jun Jund Kalrn Kank4 Kat2a Kazald1 Kazn Kbtbd13 Kcna1 Kcna6 Kcna7 Kcnab2 Kcnab3 Kcnb1 Kcnc4 Kcnd2 Kcne1
Kcne2 Kcng1 Kcng4 Kcnj10 Kcnj12 Kcnk12 Kcnk6 Kcnmb2 Kcnn2 Kcns1 Kcns2 Kcns3 Kcp Kctd1 Kctd12 Kctd15 Kctd16 Kdelr3 Kdm2b Kdm6b Kdr Khdc1a Khsrp Kif26a Kif26b
Kifc1 Kirrel1 Kiss1r Klf10 Klf17 Klf3 Klf8 Klhdc1 Klhl22 Klhl29 Klhl3 Klk10 Klk12 Klk13 Klk15 Klk1b1 Klk1b21 Klk1b24 Klk1b26 Klk1b3 Klk1b4 Klk1b5 Klk1b7-ps Klk5 Klk6
Klk7 Klk8 Klra12 Klra7 Klrb1c Klrg2 Krt12 Krt14 Krt15 Krt16 Krt17 Krt18 Krt19 Krt1c Krt20 Krt23 Krt25 Krt27 Krt28 Krt35 Krt42 Krt5 Krt6a Krt7 Krt71
Krt75 Krt79 Krt8 Krt84 Krtap2-4 Krtap4-13 Krtap4-16 Krtap5-1 Krtap6-5 Krtdap Ky Lad1 Lalba Lama1 Lama3 Lama4 Lama5 Lamb3 Lamc2 Laptm5 Larp6 Lats2 Layn Lbhd2 Lce3b
Lce3c Lcor Ldaf1 Ldah Ldhal6b Ldlrad4 Lefty2 Lemd1 Lemd2 Letmd1 Lexis1 Lgals1 Lgals3 Lgals4 Lgals6 Lgals7 Lgi1 Lgi3 Lgmn Lgr5 Lgr6 Lhx3 Lhx5 Lhx9 Lim2
Limch1 Limk1 Lims2 Tgs1 Lingo1 Lipg Tbx1 Llgl2 Lmcd1 Lmna Lmod3 Lmx1a Lnpep Lnx1 LOC100038746 LOC105246914 LOC236220 LOC270362 LOC330599 LOC380994 LOC432488 LOC432596 LOC433390 LOC433944 LOC552880
LOC56304 LOC625360 LOC634083 LOC634088 LOC639639 LOC665635 LOC665678 LOC665918 LOC674794 LOC675962 LOC676330 Lonp2 Lonrf1 Lonrf2 Loxhd1 Loxl1 Loxl4 Lpar1 Lpar3 Lpin1 Lrch1 Lrit3 Lrmda Lrp10 Lrp12
Lrpap1 Lrrc34 Lrrc49 Lrrc4b Lrrc8c Lrrc8e Lrrfip1 Lrriq4 Lrrn3 Lrrn4cl Lsp1 Lta Luzp2 Ly6a Ly6c1 Ly6c2 Ly6h Ly6k Ly75 Lypd2 Lysmd1 M1ap Mab21l4 Macf1 Mad2l1bp
Madd Mageb11 Mageb4 Magec2 Magee2 Mall Man1c1 Man2b2 Maneal Mansc1 Map2 Map2k6 Map3k6 Map4 Map4k1 Map6 Mapk11 Mapt Marcksl1 Mars2 Matn4 Mb21d2 Mbd5 Mblac2 Mbnl2
Mboat1 Mboat2 Mcfd2 MCG_21548 Mcoln2 Mcpt-ps1 Mcrip2 Mcu Mdfi Mdfic Mdga1 Mdh2 Mecom Meis3 Mesp1 Mettl15 Mettl24 Mettl26 Mfng Mfrp Mfsd12 Mfsd2a Mfsd2b Mfsd6 Mfsd8
Mgat4c Mgat5 Mgat5b Mgll Miat Mical2 Mical3 Micu1 Mid2 Midn Cblif Mindy2 Mir100hg Mir124a-1hg Mir142hg Mir22hg Misp Misp3 Mkrn2os Mlana Mlc1 Mllt3 Mlph Mlx Mme
Mmp14 Mmp15 Mmp17 Mmp2 Mmrn2 Mnmip1 Mob3c Mocs1 Mocs2 Morn5 Morrbid Mov10 Mov10l1 Moxd2 Mpp4 Mpped1 Mpped2 Mpst Mpzl2 Mras Mrgpra4 Mrgprf Mrln Mroh3 Mroh4
Mrps6 Mrtfa Ms4a6d Msantd5f1 Msantd5f6 Msc Msln Mst1r Mt4 Mtarc2 Mtch1 Psap Mtcl3 Mtm1 Mtmr11 Muc13 Muc20 Muc4 Mustn1 Mybpc1 Mybpc3 Mybph Mybphl Myh13 Myh4 Myh8
Myl10 Myl12b Myl2 Myl4 Myl7 Mylpf Myo18a Myo18b Myo1a Myo1b Myo1e Myo1c Myo1g Myo3a Myo7a Myo7b Myoc Myocd Myof Myom1 Myot Myoz1 Mypn Myrfl Naalad2 Nabp1
Nags Naip3 Naip5 Naip6 Nanos1 Nat8f2 Ncam1 Nccrp1 Nceh1 Ncf2 Nckap1l Nckap5 Ncmap Ncoa6 Ncs1 Ndn Ndrg1 Nectin1 Nectin4 Nedd4l Nedd9 Nelfa Neto2 Neurod2 Nf1
Nfam1 Nfatc2ip Nfatc4 Nfe2 Nfe2l1 Nfe2l3 Nfic Nfkbia Ngef Ngfr Nherf4 Nhsl3 Niban1 Niban2 Nid1 Nim1k Ninj2 Nipal1 Nipal3 Nipsnap3a Nkpd1 Nkx1-1 Nkx2-6 Nkx6-2 Nlgn2
Nlrp4c Nlrp4f Nlrx1 Nme-ps1 Nme2 Nmnat3 Nnt Noa1 Nod2 Nodal Arc Nol4l Nos1 Nos1ap Nos3 Notch4 Nova2 Npas2 Npb Npc1l1 Nphp3 Npm3 Nppb Nppc Npr3
Nptx1 Npvf Nr0b2 Nr1i2 Nr1i3 Nr2e3 Nr2f1 Nr4a1 Nr4a3 Nr5a2 Nrg2 Nrxn2 Nsa2-ps1 Nsg1 Nsl1 Nt5e Ntf5 Ntm Ntn1 Ntrk2 Ntrk3 Nuak1 Nuak2 Nub1 Nucks1
Nudt7 Numbl Nupr1 Nutm2 Nxf7 Nxnl2 Oacyl Oaf Oas1a Oas1b Oas1g Obox1 Obox6 Ociad2 Ocm Ocrl Olfml2b Olig1 Oog1 Opn3 Opn4 Or10a5 Or10ak11 Or10al2 Or10al3
Or10al4 Or13a19 Or13d1 Or1e1 Or1e17 Or1e1c Or1e22 Or1f19 Or1j13 Id3 Or2ag17 Or2f1 Or2r3 Or2t29 Or4c120 Or4d11 Or4d5 Or4d6 Or4f6 Or4k77 Or52n2c Or52n4 Or52p2 Or56a3b Or56b1b
Or5an6 Or5b106 Or5d38 Or5d40 Or5m8 Or5w18 Or5w22 Or6b3 Or6c215 Or6c217 Or6c5c Or6c76b Or6n2 Or7e166 Or8b101 Or8b3 Or8b35 Or8b40 Or8b57 Or8g2b Or8g34 Or8k17 Or9m1b Orai1 Osbpl10
Osm Otop2 Ott Otud7a Oxsm P2rx4 P2rx7 P2ry2 P2ry6 P4ha2 P4htm Pabpc1 Pabpc6 Pacsin2 Padi1 Padi2 Padi3 Padi4 Pagr1a Pak1ip1 Pak4 Palld Palm3 Pamr1 Panct2
Pank3 Panx1 Papolb Papss2 Paqr5 Paqr6 Paqr9 Pard3 Parvb Pbld1 Pbld2 Pbp2 Pbxip1 Pcdh12 Pcdh17 Pcdhac1 Pcdhgb2 Pcdhgb4 Pcgf5 Pck1 Pclo Pcolce Pcolce2 Pcp4 Pcsk6
Pdc Pdcd1 Pde10a Pde4dip Pde8a Pde9a Pdgfa Pdgfrb Pdgfrl Pdha2 Pdhx Pdilt Pdk2 Pdlim4 Pdlim7 Pdzd2 Pdzd7 Pecam1 Peg12 Pemt Penk Perp Pf4 Pfkfb4 Pfn3
Pfn4 Pgbd5 Ggt1 Pglyrp1 Pgm5 Pgpep1l Phactr2 Phf11c Phf11d Phgdh Phkg1 Phlda1 Phlda2 Phlda3 Phldb1 Phox2a Pi16 Pif1 Pigt Pigz Pik3r3 Pik3r6 Pim1 Pip4k2a Pirb
Pitpnm2 Pitx1 Piwil1 Piwil2 Pkd2l1 Pkhd1 Pkp1 Pla1a Pla2g12b Pla2g4c Pla2g4e Pla2g4f Pla2g7 Pla2r1 Platr26 Platr28 Plau Plaur Plb1 Plbd1 Plcb1 Plcd1 Plcd3 Plcxd3 Pld1
Plec Plek2 Plekha6 Plekha8 Plekhb2 Plekhf2 Plekhg1 Plekhg2 Plekhg3 Plekhh1 Plekhm2 Plet1 Plpp6 Plppr5 Pltp Plxdc1 Ccn3 Plxnb2 Plxnc1 Plxnd1 Pm20d1 Pmepa1 Pmfbp1 Pnck Pnliprp2
Pnma2 Pnma8b Pnpla3 Podn Podxl Rbp4 Popdc1 Popdc2 Popdc3 Pou2f3 Pou3f2 Pou4f2 Pou5f1 Pou6f2 Pparg Ppargc1b Ppfia3 Ppfia4 Ppp1r16b Ppp1r2-ps7 Ppp1r36 Ppp1r3d Ppp1r3g Ppp1r9b Ppp2r2b
Ppp2r2c Ppp2r5b Ppp3cc Ppp6c Ppt2 Pramel13 Pramel17 Pramel31 Pramel39-ps Pramel3a Pramel3c Pramel4 Pramel48 Pramel6 Pramel7 Prdm13 Prelid2 Prelp Prex1 Prex2 Prickle3 Prima1 Prkag1 Prkar2a Prkch
Prl8a9 Prm3 Prnd Procr Prok1 Proser2 Prp2 Prph2 Prph Prr13 Prr5l Prr7 Prrc1 Prrt4 Prrx2 Prss12 Prss23 Prss35 Prss38 Prss56 Cap1 Prtn3 Psd Psd4 Ptar1 Tep1
Pgf Ptgir Ptgr3 Ptgs1 Ptgs2 Ptpn12 Ptpn20 Ptpn7 Ptprb Ptprd Ptpre Ptprm Ptprs Ptpru Ptprv Pttg1 Ptx3 Pvr Pxdc1 Pmp22 Pxn Pxylp1 Tns1 Pygl Pyy
Qki Qng1 Qpct Qpctl Qrfpr Rab11a Rab11fip5 Rab12 Rab17 Rab29 Rab32 Rab3b Rab44 Rab4a Rab5b Rab5c Rab6b Rab7b Rab8b Rab9b Rabac1 Racgap1 Rack1 Rad21 Raet1c
Raet1d Ralb Raly Ramp1 Ramp2 Ranbp1 Rap1gap2 Rap2c Rapgef3 Rasa4 Rasal3 Rasd2 Rasgrf2 Rasl10a Rasl11a Rasl12 Rasl2-9 Rassf8 Rassf9 Raxos1 Rbfox1 Rbm20 Rbm44 Rcn1 Rcan2
Rdh16 Rec114 Reep1 Reg3b Rell1 Reno1 Retreg1 Retsat Rev3l Rexo2 Rflna Rflnb Rfpl4b Rfx2 Rfxap Rgcc Rgs11 Rgs19 Rhbdf2 Rhbdl2 Rhbg Rhobtb1 Rhoc Rhof Rhou
Rhox2b Rhox3a Rhox4d Ribc2 Ric3 Rilp Rimbp2 Rin1 Rin3 Ripk3 Ripor1 Ripply3 Rlbp1 Rmdn2 Rmrp Rnase2b Rnase4 Rnasel Rnaset2b Rnd1 Rnd2 Rnd3 Rnf112 Rnf128 Rnf13
Rnf148 Rnf186 Rnf19b Rnf213 Rnf224 Rnu11 Robo3 Robo4 Rom1 Ropn1 Ropn1l Ror2 RP23-233B9.8 RP23-331L12.8 RP23-336F11.32 RP23-394O9.3 Rpl11 Rpl27a-ps2 Rpl32-ps1 Rpl36al Rpl8 Rpp25 Rps15a Rps17 Rps20
Rps27a Rps3a1 Rps6ka4 Rps9 Rpsa Rpusd1 Rras Rsph10b Rsph9 Rtf1 Rtkn Rtl5 Rtl8c Rtn4r Rtn4rl1 Rtp3 Rundc3a Runx3 Rusc2 Rxra S100a10 S100a11 S100a13 S100a14 S100a16
S100a3 S100a4 S100a6 S100a7a Cabp1 S1pr4 Saa2 Saa3 Sack1b Samd14 Samd4 Samd5 Sapcd1 Sardh Satb2 Sbsn Scaf1 Scamp1 Scara5 Scd1 Scd2 Scel Scml2 Scml4 Scn1b
Scn2b Scnn1a Scrg1 Scrn1 Scube2 Scx Sdc1 Sdc3 Sdcbp2 Sdr39u1 Sec14l1 Sema3a Sema3b Sema3f Sema4a Sema4b Sema4f Sema4g Sema5a Sema7a Semp2l2b Serpina1a Serpina1b Serpina1c Serpina1e
Serpinb1a Serpinb1b Serpinb1c Serpinb6c Serpinb6d Serpinb9b Serpinb9g Serpine1 Sertad1 Sertm1 Sez6 Sfrp1 Sfxn3 Sgca Sgcz Sgms2 Sgpl1 Sgpp1 Sgpp2 Sh2d3c Sh2d4a Sh2d4b Sh3bp1 Sh3bp4 Sh3bp5
Sh3d19 Sh3glb1 Sh3pxd2a Sh3rf1 Sh3tc1 Shank3 Shbg Shisa5 Shisa7 Shox2 Shroom1 Shtn1 Sidt2 Sigirr Sike1 Sipa1l1 Six2 Six3 Slc10a1 Slc15a1 Slc16a5 Slc16a6 Slc16a9 Slc17a7 Slc18a1
Slc19a3 Slc1a1 Slc1a5 Slc22a1 Slc22a15 Slc22a16 Slc22a17 Slc22a21 Slc22a28 Slc22a30 Slc23a3 Slc25a20 Slc25a39 Slc26a1 Slc26a10 Slc26a4 Slc26a9 Slc28a3 Slc29a3 Slc2a10 Slc2a3 Slc30a1 Slc32a1 Slc35e4 Slc35g1
Slc35g3 Slc36a2 Slc36a4 Slc37a2 Nat2 Slc38a3 Slc39a11 Slc39a3 Slc39a4 Slc39a9 Slc41a1 Slc43a3 Slc44a1 Slc45a3 Slc46a1 Slc4a1 Slc4a11 Slc4a3 Slc4a7 Slc51a Slc52a3 Slc5a2 Slc5a3 Slc5a7 Slc5a8
Slc60a2-ps1 Slc66a2 Slc66a3 Slc67a1 Slc6a12 Slc6a13 Slc6a7 Slc6a8 Slc7a1 Slc7a4 Lat2 Slc8a2 Slc8b1 Slco1b2 Slco2a1 Slco2b1 Slco3a1 Slfn4 Slk Slx Smarcd2 Smbd1 Smim14 Smim33 Smim45
Smox Smpdl3a Smurf1 Snai1 Snap91 Sncg Snx1 Snx15 Snx16 Snx18 Snx20 Snx3 Snx7 Sobp Sohlh2 Sorbs3 Sorcs2 Sox10 Sox17 Sox30 Sox8 Sox9 Sp110 Sp140l1 Sp140l2
Sp7 Spaca1 Spaca4 Spaca7 Sparc Spata20 Spata22 Spata2l Spata31d1d Spata31e2 Spata32 Spata6 Spdye4b Speer4c1 Speer4cos Speer4d Speer5-ps1 Speer8-ps1 Speer9-ps1 Spef1l Speg Spesp1 Sphk1 Spi1 Spink11
Spink2 Spint5 Spmip5 Spmip7 Spmip8 Spmip9 Spns3 Sprr2e Spsb1 Spsb4 Sptbn2 Spz1 Srgap1 Srr Srrm3 Srrm4 Srrm4os Sstr2 St14 St3gal1 St8sia1 St8sia4 St8sia6 Stac2 Stard8
Stfa2 Stim2 Stk32b Stk32c Stk35 Stk4 Stmn2 Stmn3 Stom Stox1 Stpg1 Stpg3 Stra8 Strip2 Strn Stxbp3-ps Stxbp5l Styxl1 Sult2a2 Sult5a1 Suox Susd2 Susd3 Svet1 Svopl
Syce1l Sycn Sycp1 Sycp1-ps1 Sync Syndig1 Syne1 Syne2 Syngap1 Syngr2 Synj2 Syt1 Syt10 Syt17 Syt6 Sytl1 Sytl3 Taar8b Tab3 Tac2 Tacc1 Tacc2 Tacr2 Tacstd2 Taf7l
Taf7l2 Tafa1 Tafa3 Tagln2 Tamalin Taok1 Taok3 Tapbp Tax1bp3 Tbc1d12 Tbc1d2 Tbc1d21 Tbc1d5 Tbc1d8 Tbx18 Tbx3 Tbx3os1 Tbxa2r Tcam1 Me1 Tcf21 Tcf23 Tcf7l2 Tchh Tcim
Tcl1 Tcp11x2 Tcstv1a Tcstv3 Tcstv5a Tcstv6a Tdpoz1 Tdpoz2 Tdpoz3 Tdpoz4 Tdpoz5 Tdpoz8 Tdrd6 Tdrd7 Tdrp Tead3 Tead4 Teddm3 Tenm4 Tent5b Tent5c Tes Tesc Tesl1 Tex101
Tex12 Tex13b Tex18 Tex19.1 Tex19.2 Tex24 Tex35 Tfcp2 Tfcp2l1 Tff2 Tfr2 Tgfa Tgfb1 Tgfb1i1 Tgfbr2 Tgm1 Tgm2 Tgoln1 Thap7 Thbd Them5 Thrb Thrsp Thsd1 Thy1
Ticam1 Tie1 Timp1 Tinagl1 Tinf2 Tirap Tk1 Tktl2 Tlcd2 Tle2 Tle5 Tle6 Tln1 Tlnrd1 Tlr2 Tlx2 Tlx3 Tm9sf5 Tmc6 Tmc7 Tmc8 Tmed6 Tmem108 Tmem120a Tmem121b
Tmem130 Tmem132d Tmem132e Tmem14a Tmem151a Tmem178b Tmem179 Tmem18 Tmem184b Tmem198 Tmem200a Tmem231 Tmem37 Tmem38a Tmem38b Tmem45b Tmem61 Tmem62 Tmem63c Tmem89 Tmem92 Tmie Tmlhe Tmod3 Tmprss11d
